Organism: Homo sapiens
Source: Enrichr library Rummagene transcription factors
Set type: gene sets mined from supplementary tables of open-access papers
Resource: https://rummagene.com/

Genes (45):
ACVR2A AKT3 BDNF CATSPERB CD244 CPED1 CPQ DEPTOR EPS15 FHL1 FNIP2 GBP5 GGTA1 GOLGB1 GPR155 GYPA GYPB GYPE HBE1 IPCEF1 ITGB1BP2 LXN MAML2 MICAL2 MYO6
NPR3 OR2AT4 PIGN PIK3CB PIK3IP1 PLAT PLXNC1 PPME1 PRKG1 PSMD10 PTCH1 RAB31 SERPINE2 SLC1A1 SLCO2B1 SUCNR1 TFPI TJP1 UCP2 VNN1

Gene set: PMC6293073-LSA-2018-00153 TableS3.xlsx-A KD Tr 1 3 Genes-30 Genes Upregulated Upon Knockdown Of Tr 1 3 AR
Study: PMC6293073
